Organism: Arabidopsis thaliana
Source: AGRIS AtRegNet

Confirmed direct targets, PMID 25533953 (3):
- AT5G60720 (electron transporter, putative (Protein of unknown function, DUF547))
- IRX1 (cellulose synthase family protein)
- FRA8 (Exostosin family protein)

Transcription factor: HB23 (AT5G39760)
